hsa-miR-3619-5p
Homo sapiens, ENCORI (starBase), predicted sites supported by Argonaute CLIP-seq

Targets (1999):
QPRT PKDCC RNF220 TXN2 ID4 MYLK SLC4A10 EMB NUDT19 MAFG RUNX1 ICOSLG SCD ZNF627 BCL2L13 YIF1B ITCH EFNB1 TNFSF9 PLAGL2 SNX30 NPRL3 INO80D AK4 TIMP1
FGF9 CDK16 IL17RD PDPN DCTN4 COQ9 NEO1 NADSYN1 SCAMP4 CBR1 MBNL1 ZDHHC16 NRIP1 KIRREL1 STARD7 EEIG1 SORL1 NUP98 SNCG MN1 PAFAH1B1 AGO1 YWHAB TACC1 NFIC
SLC1A2 POFUT1 TNRC6C NMT1 CTNNA1 INTS2 NR3C1 RAB35 GNS DOCK1 SYNJ2 AURKA KDM6B TMEM161B NCOA6 NSG1 PPIH MRPS2 HTT RSAD1 GOLT1B CTDSP2 MRPL35 AMER1 VGLL4
TADA2B PRSS23 SRXN1 PPM1L ROCK2 EPB41L5 CHD9 NCOA3 MMP16 UBE2H GJA1 ZNF217 SLC7A2 HDAC5 AIDA PEBP1 TMEM178B PCTP MRPS35 UBE2V1 GPAT4 MSI2 ACSL4 PGRMC2 TNPO1
RAB6A RBX1 DPP8 N4BP1 DDX17 SLC35C1 NUTF2 TGFBI DERA CDS1 PSMD4 CSNK1D MEAF6 GTF2A1 CAMSAP3 PARD6G SESN1 DCAKD PGF NUDT16 RBM25 DOLPP1 ECT2 IP6K1 TNFRSF10C
PPM1H RABGAP1 PODXL RP2 KREMEN1 ENTPD5 EIF4EBP2 CKB SH3BGRL3 TET3 DDX6 RYBP MIDEAS DENND10 SLC39A1 PLPPR4 PLSCR4 MCRS1 TMEM222 ALDH1B1 ACVRL1 PLPPR2 INCENP PROSER1 PUM2
SRGAP1 SLC25A22 ACVR1B PSMA4 ARMC5 NDUFC2 ARPP19 KCNJ10 QTRT2 RNF216 PYGB NIPSNAP1 APBB2 GATD1 RAB11FIP5 MIER3 MCRIP1 CRACR2B ABLIM1 CTBP1 GFAP REG1A CTSZ MARK2 MESD
SPOUT1 RAB1B ZNF768 SENP2 CDK6 AHCYL1 TSPAN14 ZNRF2 RICTOR LATS1 EFNB2 IFT46 ELL JPH1 LDB1 KIAA1143 CDC23 ANKRD33B ALX4 IPO9 PELI1 PPP1R3D YKT6 SLC50A1 NDUFA10
ZBED3 SLC25A36 AC073508.2 FER SETD5 MACC1 CES2 SLC25A32 SHANK3 INSR TBC1D20 CIC PDE4B CBX5 WDR20 SGCA WDR37 HADHA TRABD2A UCHL1 SCOC EZH1 MBOAT2 KIAA0319L ARF5
USP36 TMEM37 TBC1D17 SERPINA1 KIFC2 JPT1 SIN3B HELZ2 NEURL1B MED22 SYS1-DBNDD2 SEPTIN3 NRXN3 TWSG1 RSF1 SRSF11 RTF1 TPGS2 LAPTM4B WASF2 ARPIN CORO1B KMT5A PLK4 SIDT1
VPS51 ALPK2 CAMSAP1 ZNF704 WDR82 ECEL1 DCTN5 SPTY2D1 ELOVL6 HP1BP3 PHYHIP HSF1 ZNF212 YOD1 KLHDC10 PITPNM2 ATPAF1 EDA2R WNK3 G3BP2 COL12A1 GPRASP1 B3GAT3 ZNF443 MINDY2
CREBL2 CCND2 ERG28 FOCAD CYB561A3 HSPB1 ANKS6 OTUB1 RREB1 MTMR2 UBN2 RPL23 CTDSP1 ERBB2 STEAP3 CKAP5 CDK17 PREX1 FOXK2 SLC30A1 RELA FAT4 ZNF500 RETREG2 MYT1L
ARHGAP32 CEMIP2 TFAP2C AUTS2 PLD1 RNF144B TROAP RHOJ APPL1 SLC25A39 CIZ1 AL391628.1 AJUBA ZNF22 NUMA1 PAPPA CAMK2A PPARGC1B CCNL2 NAPA TPM3 MECOM CPEB4 OXR1 TCF3
CD47 TRANK1 PLPP6 SH2D3C KIFC3 SMPD1 NUP107 FAM20B PRXL2C PCDH7 HACD3 PPP1R3B TOMM20 STX3 EIF4G1 ALG3 TTLL12 TM4SF18 AC120057.2 TANC2 CNOT2 MT2A NDRG3 NEMP1 MAN2A2
SLC31A1 ZBTB43 AC012213.5 FOXM1 TATDN2 DLG3 ADAM22 PRKAR1A ZCCHC14 GAN NADK SRSF6 KDSR FNDC3A PLXND1 PRKAB2 TMEM109 LUZP1 SREBF1 TIMP2 GABARAP INTS11 ATF7 MNT LYSMD2
CADM1 UCP2 USP3 ELAPOR2 CPA4 EIF4A3 SEMA6D MCM5 MROH7-TTC4 BIRC5 EHD2 SUPT6H NDUFAF4 HDAC1 SLC16A13 GTF3C4 TIMM10B GLG1 HIF1AN PEG10 AL358472.7 GEMIN7 LASP1 BCL6 PRKAR1B
SMARCE1 KLHL15 ZNF319 HDLBP ERCC4 COA7 INTS14 PELP1 SPCS3 FHIP2B HGH1 ASXL1 LONP2 ENC1 CCDC50 ACOX1 GPR107 C19orf47 IRGQ ZNF254 SAMD8 EFHD1 SLC35F2 C2orf68 COQ8A
UBE2I ENDOD1 ALDH3A2 ZDHHC7 USP20 LAMC1 TLN1 PCK2 CNOT12 LRRC59 GARRE1 ATP2A3 TBX2 BAHCC1 SNX9 COL6A1 CD276 C1orf226 KIAA0232 HK2 LYNX1-SLURP2 POLR3D HNF4A SLC1A4 TBPL1
AKAP12 P2RX6 GPRC5A CLDN5 CPEB3 SLC18B1 PIK3R2 ARFGEF2 WDR36 VCPIP1 XPR1 TMPPE POLE MAST4 EDF1 ZNF460 COL1A1 CPD AKAP13 ASNSD1 TNIK KIF13A TMEM33 FAABTP HS2ST1
AKR1B1 UBE4A DERL1 PALLD ATP6V0E2 PLA2G12A DLL1 DNM1L PUM1 OXSM RPS6KA3 UFM1 KRAS AC007192.1 NDUFA2 SNURF DOK4 TAMALIN RIMOC1 SOCS5 STXBP1 VANGL2 SSR1 LINGO1 MCF2L
EXTL3 LPCAT1 SLC5A3 BRPF1 PLEKHH1 MTHFR TPP1 PTK7 ASPNAT DNAJB4 CUL4A CRNKL1 NOC2L FAM193B RGP1 FBXW7 TMEM248 PIGQ BBX PHF6 ADAM23 SLC35H1 ETV1 FDXR SLC6A6
CBFB DCTN1 NAA30 ZNF592 RC3H2 RAB11FIP1 ACBD3 LY6E TSPAN9 RAB4B RAVER1 KRT8 DNAJB6 CELSR2 KIAA0930 CLOCK RPP25 STX6 SIGMAR1 ZFYVE1 LNPEP RMI2 SARM1 GINS4 ANKRD12
KPNA1 HELZ TTYH3 HCFC1 PARP12 ODC1 XXYLT1 CALU LIPG IRF2BPL BCL2L11 LRRC14 PHLPP2 NAP1L4 CIP2A KBTBD11-OT1 UBE2J1 WDTC1 MECP2 PIDD1 SORT1 TFDP2 NUCKS1 MVP CALM1
PFKL RTL10 CTNNB1 IKBKB ZMYM1 LATS2 PRR14L AMMECR1L COL4A6 CLSTN3 KLHDC3 NDUFAF3 ZNF134 TKT USP9X TUBA4A EXOC2 MED28 QSER1 FKTN USP10 TEF C2CD2 USP42 DUSP4
NECTIN1 ZFAND3 EDN1 ASB13 STRN FH JADE2 JMJD8 APP RELN DCAF16 CLCN3 PSEN1 CH25H NSD1 PNMA2 ERCC6 ABHD10 SUPT16H REXO1 DBNDD1 SOBP IFRD1 GDI2 OTUD4
C1R LGALSL SLK SQSTM1 HPS4 CSDE1 APOD RNF169 FOXJ3 SHISAL1 DNAJC5 TAB2 TMED8 NXPE3 CDK13 CEP85 CACNA1E POLH TRMT10A ADSS2 MAFK ICMT RALGAPA2 SMARCD1 CELF3
CAPRIN1 LMBR1 ZSWIM1 ZNF609 ASH1L PISD SLC8A1 DGCR2 SLC23A2 PLS3 VASP THY1 MED1 SCN4B ASIC1 MTFR1L SRPK1 MAML1 PLBD2 NCS1 TGIF2 BTBD3 MAP1A TMEM184B GIGYF1
ARHGAP35 TFF3 UBR4 NUP58 CTTN PRDM4 GON4L DDX21 PLEKHO2 EMP1 HMGN4 CTNNBIP1 NRP2 XIAP FOXO1 SUV39H2 PSD3 VAV2 SLC25A42 NHLRC3 AC068533.4 PCNX3 VANGL1 BMP2 MTARC1
LRRC8D DCUN1D4 LRCH3 P4HTM ZFHX2 COL1A2 RNPC3 MMS19 MFSD12 AC069288.1 LIMD1 SHROOM3 PRRC2C SERF2 ZNF689 CLN8 INO80E FGF2 RBM19 CREB3L2 KMT2C ARHGAP19-SLIT1 PAFAH1B3 PDCL PPM1F
TSPAN3 STK40 SORBS2 PEDS1-UBE2V1 ZMYM4 PDE3B MGLL CAB39 CYP3A5 DTNA EIF2AK2 NSD2 ZNF264 RNF139 BSDC1 KCMF1 DVL3 SNRPA1 OAS3 GCNT3 BMP2K PROX1 MSH6 UBAP2L SMARCC2
RORB MMGT1 GHITM NPEPPS SON OS9 GGA3 CAPZA1 MIA-RAB4B SESTD1 RBMS1 JAM3 UNG KIF5A MYRF CCAR1 TCAIM PTPRJ SMYD5 BIN1 FOXD2 TRMT112 HIVEP1 NUP210 GSE1
E2F7 TGFBRAP1 IP6K2 COL8A1 EEFSEC ST3GAL1 FAM222B TUBGCP2 IGF2BP3 NAA50 PTGR3 THRAP3 QARS1 RPTOR SPEN LMBRD2 GORASP2 MLPH ROBO4 COPS7B KCTD15 HGSNAT TMEM14A SORBS3 ANXA5
ACTR2 PPP6R3 FAF2 PKD1 ZNF844 FGD6 PFKFB3 BNIP2 ARPC5L ING1 MVB12B PTCD3 CNIH1 MAPK1 RBM14-RBM4 AGO4 ABHD2 SLC20A2 EIF4G3 PFAS THOC5 RHBDF2 PIGC CDIN1 SLC30A7
MATCAP2 SPOP SHCBP1 MED15 GPD1L ARID1A OAZ2 CACNA2D1 SPRYD3 KMT2D CALB2 MTCL2 ABCA1 HADH SCN2B GRB10 TLE4 BRD8 NAA60 CNOT6L ADAR PAWR CLINT1 DCP2 FGFR3
MTMR4 HRK ZBTB40 DHX36 SART3 MAK16 MGST1 AC013489.1 SULF1 DZIP1 FBXL2 DENND1A KMT2B SPART RBM22 MRTFB SLC44A2 CEP170B ATIC NFATC3 DCUN1D1 OSTM1 GET4 UGT8 ETF1
BRAF MYO1D ARHGAP17 MAP3K11 FIGN SLC25A23 AC026954.2 RFX7 PRIMA1 TPM2 TMEM147 LMX1B PIK3CB ITGB8 PRKAG2 FKBP5 RAB4B-EGLN2 SPATS2L ATP2C1 TXNDC15 XPO7 PSMC3IP PPM1A MYO1C ETS1
FKBP10 NBR1 HAPSTR1 TBL1XR1 CCNT2 POLE3 PPFIBP1 PLEKHB2 CBL GPR180 PDLIM5 RPRD2 GNAI2 EZR PPP1R12A HDGF ZSCAN25 BTBD1 AC010422.5 RHOBTB2 LGALS8 COBLL1 KCTD3 MKNK1 SMPD4
KHNYN FBXO16 SIRT7 LMBR1L ARHGEF2 HMCES JADE1 ATP6V1C1 MBD3 USP24 LSS TLK1 JPT2 SMAD3 C11orf58 NUP43 MARVELD1 PRKCSH PCMT1 RNF115 FASTK PTDSS1 WSB1 LONRF1 TNFAIP3
ZNF780B TOP3A PAK2 DIPK2B DNASE1L1 CYB5B PATL1 ANKRD52 DISP2 CPSF7 EDC3 RNASEH2C DUSP1 SLC25A44 GRIN1 STT3B M6PR RNH1 FHL1 PDXK SLC25A3 SMURF1 SNX8 AMIGO1 CNN2
ZNF395 RTTN LARS2 RPL28 LYPLA1 SURF4 FAM168A GRK2 RHNO1 RPRD1B CDC14A TBC1D12 FAM133B LDOC1 ADAMTS19 MPP7 GCC2 NCBP2AS2 MTAP RNF144A ABCC5 ERCC2 ARL8B HNRNPA3 DBNDD2
BRWD1 FBXO21 ZFP28 SNAP47 ACAT1 LZTS1 PNPLA6 AC139530.2 ERMP1 TEK ENSA AC106886.5 CCDC9B POC1B-GALNT4 TRAPPC4 SRC CORO1C MEF2A SLC75A1 GPATCH8 BAZ2A SERTAD4 XPNPEP3 PSMD2 IL2RB
PIK3R3 TOLLIP TAOK2 QKI DBNL DHCR7 SLC27A1 SBNO1 ARRDC4 IRS2 TLE3 TGM2 WDR83OS XRRA1 AHNAK2 COX10 PURB TRAP1 ENTPD4 PIEZO1 TOMM34 ZBTB9 AMER2 EPC1 HMBOX1
NOL12 CISD2 HECTD4 IBA57 MPI CD151 RAPH1 RANGAP1 RASSF3 ZHX1 MOBP TBC1D25 GPS2 AF241726.1 ARHGAP18 ARHGAP5 ERG AGPS TBC1D14 CASK PDLIM1 ADISSP HIPK1 CPEB2 AC006030.1
PRMT2IP SMYD4 PLPP1 VTA1 ARFGEF3 OXLD1 RTL8B NAA25 TDP1 NUFIP2 SRSF10 ZNF37A RAPGEF6 KANSL3 SP2 LPGAT1 ZC3H11A DOCK9 PPP1R12B ZBTB33 INTS1 CTSF ZBTB10 MT1E CSNK1G3
SRSF7 TEAD1 BTLA VSIG10 RBM20 SLC35F5 DYRK2 CRTC3 DPAGT1 WAC RHOT1 AL365205.1 LIMK2 NHSL1 MED24 PKIA SGSH MTMR3 DDX18 SLFN11 CYLD CREBZF SRSF1 LCOR RAI14
PIGS TOMM22 UBE2O NTN1 SLC22A17 LIPH C19orf12 ELOVL5 CLSTN1 CS NAV1 VASH1 YY1 FECH STAT5B ATXN1L UQCC1 UBR3 TRAF3 MPZL3 FAM171B CCDC88C ARHGEF10 CHMP4B PTPN4
GFRA1 DESI1 GALNT1 NOCT RFX1 NRARP STXBP3 CFAP97 NEDD4L AP001931.2 LMNB2 NRAS PAN2 SDAD1 POLR3H THAP12 GTF3C3 SNX1 AP2B1 REEP4 ST8SIA3 ZDHHC8 CTNND1 IFT122 RPH3A
ISCU MCFD2 SH3PXD2A SLC39A9 C21orf91 CDCA4 IRS1 SEPTIN11 COL4A5 AC124312.1 SEC16A SPTBN2 SEC14L4 ABI2 RGMA POGK THAP6 CCNF SLC9A6 GLS AC012184.2 SKIL ZFHX3 SMG5 CDIPT
TICRR ZNF106 UBE2K NASP ANKRD40 TENT5A AREL1 ABCB1 NACC2 FGFBP1 FAM199X NR4A1 CCDC184 HSD17B10 CD93 TWF1 OTULIN BCL2L2 CPNE3 PLXNA2 MFN2 ITPR1 ZNF799 PHLDA3 NTRK2
ZNF618 ASAP1 CDC25A ST3GAL5 H2AC6 FRAT2 DNMT1 PIGG ANP32E SUZ12 FAM120A RPIA AC022384.1 SMOC1 SHISA5 PDIK1L PROM2 PTPN14 MARCHF7 TYRO3 FBXO22 RANBP3 MLXIP SLC25A29 HYCC1
SMARCD2 NFS1 TMEM258 RAB21 PAIP2B PHF20 STARD4 SNRPN KMT2E DHX33 FAM91A1 KCNC4 DNAJA3 STK10 BOLA3 LMOD1 WDR33 TTC19 SKI ACVR2A DNAJC10 ATP6V1E1 RHBDD2 TUBA1C RIC1
DNAJB5 PPP1R2 PRTG CCDC6 SNAP91 ARCN1 SMIM13 ARHGAP19 ADAM19 CIT APOB IPO8 ARFGAP2 TMEM87A SACM1L TMED7 KIF18B RHPN1 TLL1 CBX6 LETM1 CEBPZOS CHP1 MARCHF6 AC008695.1
SDC3 TMEM127 KATNB1 HSP90B1 KCNB1 SOCS7 FKBP1C PGAP3 GRIA3 CSF1 FRS2 LPIN2 DICER1 IL4R ELOA LIN7C ARL10 STARD13 ARSB IGF1R MPDU1 PLA2G15 PARM1 PLK2 TTC14
PPP6C ARID3A CYRIB AP1G1 PPTC7 IKZF2 POLR1D GPX4 GRAMD2A UBXN2B COG2 TTC4 SNX27 FSCN1 PHB1 PRR13 CACFD1 SMAD5 NKX3-1 PRRX1 TIMMDC1 EPB41L1 GNAL RAB22A ZNF771
WIPF1 SCAMP3 EXOC4 SEMA6A ZNF142 TMEM268 TMTC4 HSPA4L STEAP4 XBP1 HSPA9 EMP2 SLC66A1 SLC9A1 PABIR2 CCDC71L KLHL21 WSB2 ARL2 CD164 TGFBR1 PYGO1 AGMAT SCARA3 UBE3C
NOTCH2 TMEM43 GID4 PRKAR2A MKLN1 TRA2B GOLPH3L ENAH CHST7 GNE LGI1 POLR2C SLC44A5 UBE2W RC3H1 VPS53 OGDH RPL14 GPSM1 DEK ALDH9A1 ADGRL2 BORCS6 TTN ZYX
CDC42BPA FLOT2 ALPK3 BCL9L CTTNBP2 SLC35A3 DNAJA1 MUC5B AGRN C1orf115 MRPS12 PFKFB4 PITPNM3 APH1A UHMK1 RUBCN FNDC3B RAB5B RBSN MAPKBP1 DUSP6 RGS3 GINS3 MST1R KLC2
VMA21 ASB1 TMEM216 RAB8A RTN3 FUNDC2 CNOT9 SLC9A8 RMND5B ARNT2 ATP11C PTPN1 DCAF10 LRP8 PANK1 NOP16 GPR157 GALNT7 RAB3B DDI2 SSH3 CELF1 L1CAM TAOK1 SH3BP4
AP003419.1 YIPF4 WDR91 TK1 PURA TMEM181 FBXO31 THBS2 KDM7A TIGD5 PLEKHG3 VTI1A MED20 POLD4 PLEKHA3 SORBS1 GDI1 TXLNA IFIH1 GFOD1 DDX54 ERC1 CMTR1 USF2 TARDBP
DNAJB9 SRRM2 TSPAN7 PSMD8 RCOR1 ZNF302 MTA3 PPM1E ACTN1 MYO18A TMEM245 TMEM167A TRIB1 CLUH MED9 ZXDB MTPN ZMAT3 ZNF598 RASGEF1B DOCK5 CIPC CALD1 HIPK2 CASC3
IPO7 SYNCRIP MIEF2 MAGEE1 CDV3 COQ8B E2F4 NHSL3 ZBTB44 DDHD2 PDP2 SLC9A3 CD37 RGL1 PI4K2B TPRG1L COLGALT1 ARPP21 RESF1 POLD3 PHACTR4 GRN SLC36A1 ALB THRA
GOLGB1 MED7 KPNA5 MICU1 TSC22D1 LMTK2 SIK1 RHPN2 JCAD AC011511.4 SLC25A25 TAB3 MINK1 ZBTB5 DET1 SLC25A10 SLC22A15 SLC1A5 PXYLP1 IRAK2 SAMD4A CLASP2 ZBTB38 ETV5 IFNAR1
DNAJC16 SLC26A1 ITGAV SUSD6 XRN1 SIK2 IRF4 TRIM33 CDK19 SELENOI AC010422.8 DNHD1 EIF2AK1 FRY DHX30 WWP2 RBM15B SGCB MAP7 GSK3B RNF217 MID1 ZNF12 TFRC DAP
GPAM ARHGAP21 FN3KRP PDPK1 SOX7 SNX12 CSNK1A1 ATP11A TBL1X UGGT1 RPL37 GIPC1 CDC42SE1 CD59 RNF44 CARD19 TMED5 MARK4 ZBTB47 ATP2B4 SLC38A9 MARS1 KIF1B PPP2R1A FZD3
CDH11 NEK6 DGCR6L CUL2 TNFAIP1 POLR1A SLC35E2B AHSA1 LRPPRC SLC25A11 ERP29 ZNF346 IFNLR1 TBC1D10B LMNA RPUSD1 PPP1R16B DOT1L PTEN RAP2B BACE2 CDC42EP3 CHST3 AP2A1 EFCAB14
AAGAB CSTPP1 PEPD TJAP1 DSEL COG1 STK26 NCOR2 COL6A3 CRIP2 TSKU GPX1 ANKRD17 ADCY6 ARHGEF12 MTUS1 CLNS1A TGOLN2 PITPNA DAPK1 PLPP3 SCN2A ACLY CRKL CRCP
MZB1 KPNA6 KCNC2 HIP1 KCNK1 PCYT1A SRGAP3 SLC7A6OS PSMD11 ZBED6 QSOX2 XRCC3 PTAR1 SF3A1 TGFBR3 MYEF2 NUDCD3 NUDT4 TTPAL MIEF1 CDC50A TENT4B RPRD1A DIAPH1 DAGLA
NDRG4 SRM MAPRE1 PANK2 SMG7 CYB561 AVL9 TMEM144 RBM14 MAP3K4 TMEM183A API5 RASSF5 BCL7A SEC61A1 FKBP1A MAP3K2 DST DENND2B GABPB2 POLR3E OTUD7B IPPK RAPGEFL1 SNRPC
NRP1 CEP250 TBC1D5 WWTR1 JAG2 ATP2A2 SHOC2 KPNA4 TBC1D24 VGLL3 RRP1B MYL6 POU2F1 AP3B1 PER2 SECISBP2 FAM53C ARHGAP26 MKI67 SH3GL1 TBC1D2B NPC2 LMAN2 SLF2 ZBED4
COMT CADM3 PARD6B RPS6KA1 PSMA1 LSM12 GLYCTK TK2 ERGIC2 GXYLT1 ACSL1 UAP1L1 RNF2 TUB BRF2 TECPR2 RNASE1 NCKIPSD DIDO1 AP3M1 MAP2K1 ITPRID2 SFXN5 TULP4 ARL4C
TMEM263 CCNT1 ZNF821 PSMD10 MAP1B ATG13 PRLR CALCOCO2 ST6GAL1 LYNX1 DUS4L-BCAP29 MYO5A DDX19A NFATC2 LARP1 RAB14 WAPL SPECC1 AFAP1 IL6R PPIL2 SOS2 HAUS5 FGFR1 DCBLD1
ARVCF KCNT2 SESN3 SRCAP SCARB1 MGAT4A TSPAN6 CHRM1 LIN28B FKBP9 CTSS QSOX1 RNF111 DTX4 PHF10 MAP4 CEMIP PALD1 SECISBP2L MYH9 TMEM39B KLHL18 CHD2 ZFP36L1 CDC25B
FZD4 KCTD19 SNX11 THRB CDS2 ZNF587 UBE2R2 TBK1 SPECC1L AL121758.1 CTSB U2SURP CARHSP1 TRAF7 STK24 ENTREP3 TMEM87B DSG2 LRATD2 PRKAA2 TVP23B TOMM6 SYNRG ARF4 HSP90AB1
PGR STAT1 YWHAQ OSBPL3 CBFA2T2 XPC ITGA6 FTO STAG2 MLLT10 PRICKLE2 TCTN1 PRELID3B CLASP1 ASTN2 PDRG1 PTCH1 WDCP FOSL2 APLN CERS6 UMPS CYFIP2 HBP1 CXXC5
ITM2B ZKSCAN2 DGKE VAPB TSPYL5 GRAMD2B CDK2 DDX52 MAFF RBM4 NANOS1 GALNT4 NUAK2 PNPO ZNF687 PPME1 DCAF7 VTI1B TEX261 GABRA4 CLDN6 PEDS1 NISCH MCC SMARCC1
IMP4 CX3CL1 CAMTA2 GOSR1 ESYT2 BCL7B MAPK8 NAA15 USP22 PIP4K2B IMPA2 AL441992.2 RIMS3 ZNFX1 SP1 PDCD4 WDR5 SUN1 D2HGDH ZCCHC2 CHD7 ATP6V0B CDCA7L TTC28 CELSR3
SYNPO SLC2A8 KDM2A ZNF445 NOL4L MED11 HDAC10 GATAD2B UBE2QL1 UTRN NOL6 RIMKLB CEP72 KIAA1671 STX16 PAFAH2 MAP2 TSC2 SSU72 TNS1 PALS1 LYAR SMIM3 CLTC IRF2
CELF2 SIX4 SSBP3 PODXL2 AC018523.2 TFAM ATP8B2 Z83844.1 ATP2B1 MCU PGAP6 ZRANB2 EEF1A1 SLC44A1 SEC22C MRM2 TMED10 FOXK1 B4GALT1 DUS1L NPTN KHDC4 CDK11A NFIA UBE2Z
DMXL2 GDF7 TBC1D16 PLEKHG4 SSRP1 NIPA2 CFAP54 SREBF2 TRIP10 HDHD5 RNF8 DDIAS TTLL4 SLC31A2 TFAP2A AK3 KYAT3 ASPH DTD2 AL049629.2 CCDC88A RASEF JUP TBC1D9 SEC24C
TMED9 DDX5 AP1B1 HOMER1 ITPRIP NCKAP1 REEP1 BCL11B TSPAN18 PIM1 PERP RNF152 ILF3 CERK XIRP2 ARID1B SF3B2 BRPF3 MRPS25 TECPR1 SNTA1 NEK7 SRRM4 MOSMO
